cytosolic ribosome
Candida tropicalis MYA-3404, Gene Ontology annotations

A ribosome located in the cytosol.

Identifier: GO:0022626
Parent terms: is a ribosome; part of cytosol
Aspect: cellular component
Evidence codes: IEA electronic annotation

Genes annotated directly (1):
- SUP35 (translation termination factor GTPase eRF3): located in, IEA
